Compound: PD128565
Species: Homo sapiens
Database: Probes & Drugs

Targets (16):
- GABRG1 (gamma-aminobutyric acid type A receptor subunit gamma1): biochemical pActivity 4.6
- GABRG3 (gamma-aminobutyric acid type A receptor subunit gamma3): biochemical pActivity 4.6
- GABRA1 (gamma-aminobutyric acid type A receptor subunit alpha1): biochemical pActivity 4.6
- GABRA3 (gamma-aminobutyric acid type A receptor subunit alpha3): biochemical pActivity 4.6
- GABRA5 (gamma-aminobutyric acid type A receptor subunit alpha5): biochemical pActivity 4.6
- GABRB2 (gamma-aminobutyric acid type A receptor subunit beta2): biochemical pActivity 4.6
- GABRA2 (gamma-aminobutyric acid type A receptor subunit alpha2): biochemical pActivity 4.6
- GABRD (gamma-aminobutyric acid type A receptor subunit delta): biochemical pActivity 4.6
- GABRQ (gamma-aminobutyric acid type A receptor subunit theta): biochemical pActivity 4.6
- GABRA6 (gamma-aminobutyric acid type A receptor subunit alpha6): biochemical pActivity 4.6
- GABRB1 (gamma-aminobutyric acid type A receptor subunit beta1): biochemical pActivity 4.6
- GABRG2 (gamma-aminobutyric acid type A receptor subunit gamma2): biochemical pActivity 4.6
- GABRB3 (gamma-aminobutyric acid type A receptor subunit beta3): biochemical pActivity 4.6
- GABRE (gamma-aminobutyric acid type A receptor subunit epsilon): biochemical pActivity 4.6
- GABRP (gamma-aminobutyric acid type A receptor subunit pi): biochemical pActivity 4.6
- GABRA4 (gamma-aminobutyric acid type A receptor subunit alpha4): biochemical pActivity 4.6
